Organism: Macaca mulatta
Source: Gene Ontology annotations
Aspect: molecular function
Evidence codes: IEA electronic annotation

Genes annotated directly (1):
- SLC61A1 (solute carrier family 61 member 1): enables, IEA

GO term: molybdate ion transmembrane transporter activity
Enables the transfer of molybdate (MoO4 2-) ions from one side of a membrane to the other. Molybdate is the bivalent anion derived from molybdic acid.
Identifier: GO:0015098
Synonyms: molybdate transporter activity
Parent terms: is a transmembrane transporter activity
